Organism: Mus musculus
Source: Mouse Genome Informatics, Mammalian Phenotype annotations of single-gene genotypes

Genes whose perturbation gives this phenotype (21):
- Actl7b (actin-like 7b): Actl7b<tm1(KOMP)Vlcg>/Actl7b<tm1(KOMP)Vlcg> PMID:36617158
- Agfg1 (ArfGAP with FG repeats 1): Agfg1<tm1Jvd>/Agfg1<tm1Jvd> PMID:14724135
- Ccdc159 (coiled-coil domain containing 159): Ccdc159<em1Yingz>/Ccdc159<em1Yingz> PMID:38236177
- Ccdc188 (coiled-coil domain containing 188): Ccdc188<em1Osb>/Ccdc188<em1Osb> PMID:39292630
- Ccdc42 (coiled-coil domain containing 42): Ccdc42<tm1(KOMP)Vlcg>/Ccdc42<tm1(KOMP)Vlcg> PMID:26945718
- Cep131 (centrosomal protein 131): Cep131<Gt(CC0635)Wtsi>/Cep131<Gt(CC0635)Wtsi> PMID:24415959
- Cep78 (centrosomal protein 78): Cep78<em1Xjg>/Cep78<em1Xjg> PMID:36756949
- Cfap65 (cilia and flagella associated protein 65): Cfap65<em1Yqt>/Cfap65<em1Yqt> PMID:34231842
- Dnah2 (dynein, axonemal, heavy chain 2): Dnah2<em1(IMPC)Tcp>/Dnah2<em1(IMPC)Tcp> PMID:33968937
- Fyn (Fyn proto-oncogene, Src family tyrosine kinase): Fyn<tm1Sor>/Fyn<tm1Sor> PMID:21918125
- Neurl1a (neuralized E3 ubiquitin protein ligase 1A): Neurl1a<tm1Led>/Neurl1a<tm1Led> PMID:11585928
- Pfn3 (profilin 3): Pfn3<em1Hsc>/Pfn3<em1Hsc> PMID:34869336; Pfn3<em2Hsc>/Pfn3<em2Hsc> PMID:34869336; Pfn3<em3Hsc>/Pfn3<em3Hsc> PMID:34869336
- Pfn4 (profilin family, member 4): Pfn4<em1Hsc>/Pfn4<em1Hsc> PMID:35950913; Pfn4<em2Hsc>/Pfn4<em2Hsc> PMID:35950913
- Pmfbp1 (polyamine modulated factor 1 binding protein 1): Pmfbp1<em1Wli>/Pmfbp1<em1Wli> PMID:30032984
- Septin12 (septin 12): Septin12<em1Lych>/Septin12<em1Lych> PMID:35547809
- Spag4 (sperm associated antigen 4): Spag4<tm1(KOMP)Mbp>/Spag4<tm1(KOMP)Mbp> PMID:29663073
- Spata6 (spermatogenesis associated 6): Spata6<tm1a(KOMP)Wtsi>/Spata6<tm1a(KOMP)Wtsi> PMID:25605924
- Sun5 (Sad1 and UNC84 domain containing 5): Sun5<em1Wli>/Sun5<em1Wli> PMID:28945193
- Sypl1 (synaptophysin like 1): Sypl1<tm1b(KOMP)Wtsi>/Sypl1<tm1b(KOMP)Wtsi> PMID:37607933
- Tent5c (terminal nucleotidyltransferase 5C): Tent5c<em1Hncs>/Tent5c<em1Hncs> PMID:31087039
- Ttc21a (tetratricopeptide repeat domain 21A): Ttc21a<em1Fzh>/Ttc21a<em1Fzh> PMID:30929735

Phenotype: abnormal sperm connecting piece morphology
any structural anomaly in the segment of the sperm flagellum that attaches to the implantation fossa of the nucleus in the sperm head; from the remnant of the centriole at this point, the axoneme extends throughout the length of the flagellum
Identifier: MP:0009830
Synonyms: abnormal sperm coupling apparatus morphology; abnormal sperm head-tail coupling apparatus morphology
Parent terms: is a abnormal sperm flagellum morphology
